Organism: Homo sapiens
Source: DSigDB
Evidence: PubChem bioassay activity

Targets (4):
- EHMT2 (euchromatic histone lysine methyltransferase 2): Potency 1.4125 uM
- CBX1 (chromobox 1): Potency 35.4813 uM
- RGS4 (regulator of G protein signaling 4): Potency 9.4662 uM
- VDR (vitamin D receptor): Potency 44.6684 uM

Compound: benserazide
